microRNA set: positive regulation of vascular permeability (GO:0043117)
Species: Mus musculus
Database: miEAA, GO Annotations indirect mature

microRNAs (77):
- mmu-miR-101a-3p
- mmu-miR-101b-3p
- mmu-miR-106a-5p
- mmu-miR-1187
- mmu-miR-126a-3p
- mmu-miR-129-1-3p
- mmu-miR-129-2-3p
- mmu-miR-130b-3p
- mmu-miR-136-5p
- mmu-miR-139-5p
- mmu-miR-144-3p
- mmu-miR-146a-5p
- mmu-miR-150-5p
- mmu-miR-15a-5p
- mmu-miR-16-5p
- mmu-miR-17-3p
- mmu-miR-17-5p
- mmu-miR-181b-5p
- mmu-miR-1933-3p
- mmu-miR-20a-5p
- mmu-miR-20b-5p
- mmu-miR-27a-3p
- mmu-miR-27b-3p
- mmu-miR-297b-3p
- mmu-miR-298-5p
- mmu-miR-29b-2-5p
- mmu-miR-29b-3p
- mmu-miR-3062-5p
- mmu-miR-3066-5p
- mmu-miR-3072-3p
- mmu-miR-3079-3p
- mmu-miR-3105-5p
- mmu-miR-329-3p
- mmu-miR-340-5p
- mmu-miR-3473d
- mmu-miR-362-3p
- mmu-miR-381-3p
- mmu-miR-3966
- mmu-miR-3969
- mmu-miR-434-3p
- mmu-miR-453
- mmu-miR-466a-3p
- mmu-miR-466a-5p
- mmu-miR-466d-3p
- mmu-miR-466d-5p
- mmu-miR-466e-3p
- mmu-miR-466e-5p
- mmu-miR-466f-3p
- mmu-miR-466g
- mmu-miR-466h-5p
- mmu-miR-466i-3p
- mmu-miR-466i-5p
- mmu-miR-466j
- mmu-miR-466k
- mmu-miR-466l-5p
- mmu-miR-466m-5p
- mmu-miR-466n-3p
- mmu-miR-466n-5p
- mmu-miR-466p-5p
- mmu-miR-466q
- mmu-miR-467g
- mmu-miR-490-5p
- mmu-miR-499-5p
- mmu-miR-5046
- mmu-miR-509-5p
- mmu-miR-532-3p
- mmu-miR-539-3p
- mmu-miR-590-3p
- mmu-miR-669f-3p
- mmu-miR-669h-5p
- mmu-miR-669m-3p
- mmu-miR-669m-5p
- mmu-miR-673-5p
- mmu-miR-674-5p
- mmu-miR-758-3p
- mmu-miR-760-5p
- mmu-miR-93-5p
